Organism: Drosophila melanogaster
Source: Alliance of Genome Resources curated wild-type expression

Genes expressed here (1):
- fru (fruitless): (adult stage, in situ reporter) PMID:20832311

Structure: adult fruitless pSP-a neuron
Adult fruitless neuron that develops from neuroblast DPLc1 (SMPpd1) (Ito et al., 2013; Yu et al., 2013). There are approximately six of these cells per hemisphere (Cachero et al., 2010).
Identifier: FBbt:00110523
Synonyms: fru-pSP-a; pSP-a neuron
Parent terms: is a fruitless expressing neuron; is a adult SMPpd1 lineage neuron
